Cell type: Dz, Spleen
Species: Mus musculus
Database: singleCellBase
Papers: Mutant EZH2 Induces a Pre-malignant Lymphoma Niche by Reprogramming the Immune Response
Tissue: Spleen

Markers, PMID 32396861 (3):
Mki67 Ccnb1 Ccnb2
